sensory organ development (GO:0007423)
Rattus norvegicus, miEAA, GO Annotations indirect mature

microRNAs (6):
rno-miR-338-3p rno-miR-30c-5p rno-miR-383-5p rno-miR-190a-5p rno-miR-30a-5p rno-miR-124-3p
